# autosomal recessive congenital ichthyosis 4B

Organism: Drosophila melanogaster
Source: Alliance of Genome Resources disease annotations
Evidence codes: IEA electronic annotation

An autosomal recessive congenital ichthyosis characterized by severe neonatal ichthyosis with bilateral ectropion and eclabium, flattened and rudimentary nose and ears, constricting bands around the extremities and frequently lethality during infancy that has material basis in homozygous or compound heterozygous mutation in the ABCA12 gene on chromosome 2q35.

Associated genes (2):
- PIG-A (Phosphatidylinositol glycan anchor biosynthesis class A): implicated via orthology, IEA based on Piga (Mmu)
- ldd (lipid droplet defective): implicated via orthology, IEA based on ABCA12 (Hsa), Abca12 (Mmu)

Identifier: DOID:0060713
Synonyms: ARCI4B; congenital ichthyosis, autosomal recessive 4B (harlequin); harlequin baby syndrome; harlequin fetus; harlequin ichthyoses; harlequin ichthyosis
Parent terms: is a autosomal recessive congenital ichthyosis
